Organism: Homo sapiens
Source: ChEA3 tissue library, liver
Content: genes co-expressed with the factor in samples of this tissue

Co-expressed genes (300):
PDIA5 IHH IDH1 MERTK LAMA1 EBF4 RFX6 GYG2 AK4 NUCB1 KLB MST1 CASK CAMSAP3 RPRM GPC3 PLEKHH1 AFP LGI4 CLSTN3 RAB17 NR6A1 COL4A6 GSTA8P PDIA4
RP5-1187M17.10 HNRNPA1P27 TCF7L1 RAB15 FMOD C5 HYOU1 SURF4 SPINK1 CRELD1 GGTLC5P FGB PKDCC FLRT3 GLDC NINL DUSP9 SCAP ALPK3 LSS PRKCSH MOGS EDA PDIA6 SYTL5
CAPN12 SLC29A2 AFDN ZDHHC9 ASCL1 PVR SLC1A3 GGT3P PRSS46P HSPA5 ZNF204P OTX2 HSP90B1 CXCL17 OCLN MAGED4B FZD5 CGN RP11-420K14.1 PDIA3 DUSP13B MANF AC226119.4 RRBP1 NECTIN2
SPINT1 SMARCA1 DGAT1 DNAJB11 SOAT2 APLP2 SNTB1 TRPV6 MS4A18 CDH2 FYRD1 OOSP2 MAGED1 CCDC120 CRELD2 EPHB4 PRDX4 BIN1 IGSF3 GSTA2 PACSIN2 NEU1 MOV10 ERP44 STX3
S100A13 GBA2 ESRP1 ZMYM3 FOXP4 VN1R51P DAGLA TBL1X RCBTB1 BCAM TXNDC11 VAT1 MBD1 TOP3B ATP2A2 GAS2L1P2 TFCP2L1 FLRT2 HS6ST2 CALR CEACAM19 AP3D1 ERP29 GGA3 PGAP6
TRIM71 PHF8 P2RY6 MYO3A DTX4 TBC1D3K PGF F11R LCN9 DMRTC1B ZG16 POM121L2 ADGRD1 ST8SIA2 HERPUD1 SALL4 ZNF761 DRAXINP1 ACAP3 RGL3 RCC2P6 LMTK3 COL4A5 STT3A JADE3
P4HB ANAPC4 MOSPD1 DNAJC3 SYVN1 CLDN6 SREBF2 ASXL1 ISX PZP VANGL2 PHKA2 RBM11 H2AP TMED9 LTK PDCL3P4 SYT6 GUSB TMEM50B CRIPTOP7 CCNYL1 PWWP3B NFRKB AC005539.2
TYRO3 TMEM94 NUDT9 GPC6 OR8Q1P AKAP17A BCORL1 PPP1R1A FAM9A DIPK1B MIA-RAB4B UBQLN4 NEDD4L PI4KAP2 NIPSNAP1 TCP11X2 ANKS1A RPN2 CH17-248H7.2 CADM4 CTD-2503O16.1 ZNF165 CLDN18 MVB12B FOXA1
TRNP1 GOLM1 REEP1 MVD SERPINA7 PRR5 GANAB SKIC2 CNOT11 HMGB3P31 HNRNPA1P64 RND2 RP11-328P23.2 ZNF826P NCAPD2P1 UNC93A ACAA1 DDIT3 RP3-407E4.2 ZNF558 NRDC C1QL2 TSPYL2 AQP3 QPRT
TM9SF4 MID1IP1 SEMA6A NR0B1 SPHK2 ATP7B PARM1 PTPRM PRKCE DHCR7 SSXP10 OFD1 RP11-366M4.14 CTSV SPSB1 TMEM214 DDOST SCYL1 NSUN7 AC078899.3 SLC39A7 RNF128 BATF3 GFPT1 KPNA3
IGSF11 YTHDF1 GGTLC3 SMIM10L2A ABCD4 RP11-114H24.2 RPS6KA3 SEL1L TCAF1 TPRG1L GRIP1 C16orf96 OVOL2 LL0XNC01-131B10.2 COL26A1 SCMH1 MSTO1 SH3RF2 ZNF223 APBB1 CAPRIN2 SKP2 SERPINF2 CABLES2 FAM220CP
HIC2 NAP1L4P1 ZSCAN12P1 CDH1 ESRP2 ACADVL ASB12 XBP1 PCYT2 MAP3K9 HEPH XXBAC-BPG111L9.8 CTB-167G5.7 MEP1A PRIMA1 SELENOV ZNF391 XKRX AC013268.3 C2orf72 FAM193B ASRGL1 PRSS45P KIF21A SPATS2L

Transcription factor: GATA4 (GATA binding protein 4)
